PMC4877005 F2
Homo sapiens, Enrichr library PFOCR Pathways 2023

Study: PMC4877005
Set type: genes read from a pathway figure of a published paper
Resource: https://pfocr.wikipathways.org/

Genes (19):
ACTB, ACTN1, ACTN2, ACTN4, ANK2, AP2A2, CAMK2B, CNP, EPB41L3, FSCN1, NCAM1, NEFH, NSF, PLEC, SPTAN1, SPTBN1, SPTBN2, TUBB2A, VCP
